Organism: Candida albicans SC5314
Source: Gene Ontology annotations
Aspect: cellular component
Evidence codes: IEA electronic annotation

Genes annotated directly (2):
- CAALFM_C103630WA (uncharacterized protein): part of, IEA
- CAALFM_C307900CA (uncharacterized protein): part of, IEA

GO term: TTT Hsp90 cochaperone complex
A Hsp90 cochaperone complex acting as an adapter between Hps90 and its substrates, members of the PIKK kinase family.
Identifier: GO:0110078
Synonyms: Tel2-Tti1-Tti2; TELO2-TTI1-TTI2; Triple T complex; TTT complex
Parent terms: is a protein-containing complex
